Compound: PPADS
Species: Homo sapiens
Database: DGIdb

Targets (5):
- P2RX4 (purinergic receptor P2X 4): inhibitor; GuideToPharmacology
- P2RY1 (purinergic receptor P2Y1): inhibitor; GuideToPharmacology
- P2RY13 (purinergic receptor P2Y13): inhibitor; GuideToPharmacology
- P2RY4 (pyrimidinergic receptor P2Y4): inhibitor; GuideToPharmacology
- P2RY6 (pyrimidinergic receptor P2Y6): inhibitor; GuideToPharmacology
